Organism: Homo sapiens
Source: Harmonizome dataset DISEASES Text-mining Gene-Disease Association Evidence Scores
Set type: disease
Association: gene-disease associations from automated text-mining of biomedical literature
Measurement: association by text-mining

Genes (9):
SLC46A1 CBLIF THPO EPO TFRC CRP TF FTL FTH1

Set: folic acid deficiency anemia
